# CODEINE ANHYDROUS

Organism: Homo sapiens
Source: Harmonizome dataset DGIdb Drug Targets 2026
Set type: drug
Association: protein-drug associations by data aggregation and curation
Measurement: association by data aggregation

Genes (10):
- WBP2NL (WBP2 N-terminal like)
- SEPTIN3 (septin 3)
- CYP1B1 (cytochrome P450 family 1 subfamily B member 1)
- COMT (catechol-O-methyltransferase)
- OPRD1 (opioid receptor delta 1)
- OPRM1 (opioid receptor mu 1)
- OPRK1 (opioid receptor kappa 1)
- ABCB1 (ATP binding cassette subfamily B member 1)
- CYP2D6 (cytochrome P450 family 2 subfamily D member 6 (gene/pseudogene))
- AR (androgen receptor)

Link: https://dgidb.org/results?searchType=drug&searchTerms=CODEINE ANHYDROUS
